Organism: Homo sapiens
Source: DoRothEA, low-confidence levels D and E
Confidence scale: A (highest, curated) to E (lowest, predicted from motifs or co-expression)

Confidence E, positive mode of regulation (242):
ABI3, ACP2, AFF4, AIF1, ALG1, ALKBH4, AP1S1, APOBEC3F, APOBEC3G, APOL1, APOL3, APOL6, ARPC1B, BORCS6, BRD3OS, BSCL2, BST2, BTN3A2, BTN3A3, C19orf25, C3orf18, CALHM6, CARD16, CASP1, CBR1,
CCR5, CD274, CD79B, CDK5, CFB, CHCHD1, CHST10, CINP, CISD3, CKLF, CMPK2, CORO1A, CTSZ, CX3CR1, CXCL10, CXCL11, CYB561D1, CYBC1, DDX60, DDX60L, DHX58, DNAJC28, DOK1, DTX3L, ELP6,
EPSTI1, ERRFI1, ETV7, FAM167B, FAM78A, FANCF, FBXO6, FCGR1A, FCRLB, FRAT2, GALM, GAPT, GBP4, GDPGP1, GEMIN6, GEMIN7, GIMAP2, GLB1, GLIPR2, GLMP, GSDMD, GSTK1, GZMA, HELZ2, HERC5,
HERC6, HHIPL1, HPS1, HSD3B7, IDH1, IDO1, IFI27, IFI35, IFI44, IFI44L, IFI6, IFIH1, IFIT1, IFIT2, IFIT3, IL12RB1, IL27RA, IRF1, IRF7, IRF9, ISG15, KCNE3, KCNJ5-AS1, KCNK6, KIAA2013,
LACC1, LENG9, LGALS3BP, LGALS9, LIMD2, LST1, LTB, LY6G5C, LYL1, LYSMD2, MAP3K11, MAST3, MCM7, MED11, MED18, MFNG, MLEC, MX1, MX2, NAALADL1, NAGA, NAGPA, NAT1, NCF1, NEURL3,
NHLRC4, NKG7, NLRC5, NMI, NRROS, NUDT14, OAS1, OAS2, OAS3, OASL, OCEL1, ORAI1, OSGEPL1, P2RX4, P2RY6, P3H4, PARP10, PARP12, PARP14, PARP9, PARS2, PCDH12, PGPEP1, PLAAT4, PNKD,
PPM1M, PRSS36, PSMB10, PSMB8, PSMB9, PSME1, PSME2, PTAFR, PYCARD, RAB21, RAB37, RAC2, RGS14, RIGI, RINL, RITA1, RPP25L, RSAD2, RTP4, SAC3D1, SAMD9, SAMD9L, SASH3, SCAMP3, SCO2,
SECTM1, SHKBP1, SIGIRR, SIGLEC1, SIGLEC11, SIPA1, SLAMF8, SLC15A3, SLC16A13, SLC25A11, SLC2A6, SLC35B2, SLC37A4, SLC39A1, SLC46A1, SMUG1, SNRNP35, SNX20, SOWAHD, SPR, ST3GAL2, STAT1, STBD1, STOML1, STX10,
SWSAP1, TACO1, TADA3, TAP1, TAP2, TAPBP, TAPBPL, TBC1D31, THEM6, TIPE2, TLR3, TMEM219, TMEM223, TMEM229B, TMEM250, TMEM26, TMEM39B, TMEM60, TNFSF10, TNFSF12, TNFSF13, TOR2A, TOR4A, TRIM14, TRIM21,
TRIM25, TRIM69, TRPM2, TSPAN33, TWF2, UBE2L6, UCP2, USP18, WARS1, WRAP53, XAF1, XKR8, ZC3HC1, ZDHHC12, ZKSCAN4, ZMAT5, ZNF835

Transcription factor: BATF2 (basic leucine zipper ATF-like transcription factor 2)
